Organism: Homo sapiens
Source: Harmonizome dataset GO Molecular Function Annotations 2023
Set type: molecular function
Association: gene-molecular function associations from curated gene annotations
Measurement: association by literature curation

Genes (11):
CLDN16, CNNM2, CNNM4, MAGT1, MMGT1, MRS2, NIPA1, SLC41A1, SLC41A2, TUSC3, ZDHHC13

Gene set: magnesium ion transmembrane transporter activity
Catalysis of the transfer of magnesium (Mg) ions from one side of a membrane to the other. (Gene Ontology, GO_0015095)
Link: http://amigo.geneontology.org/amigo/term/GO:0015095
